Aldred syndrome
Homo sapiens, Enrichr library Rare Diseases GeneRIF ARCHS4 Predictions

Set type: genes associated with a disease
Resource: https://www.ncbi.nlm.nih.gov/gene/about-generif

Genes (200):
ABCC9 AC006509.7 AC064850.4 ACOT11 ACOXL ADAMTSL3 AFG2A AGO3 ALG14 ANKRD20A19P AOPEP ARHGEF12 ARID1B ASB3 ASTN2 ATP6V0A4 ATP9B ATRX ATXN3 BLOC1S6 BLTP1 C2CD3 C5AR2 C6orf132 CA5A
CACNA1D CD47 CDKL5 CEP43 CH507-9B2.2 CLIP1 CLN5 CSPG4P12 CYSLTR1 DDHD1 DLG5 DMD DOCK7 DPPA4 EBAG9P1 EFCAB12 EMP2 ERVFRD-1 ERVV-2 ERVW-1 ESYT3 FAF1 FAM149B1 FAM221A FAM228B
FAM241A FGF8 FHIP1A FOXI3 FRK FSIP2 FZD3 GAN GCM1 GJD2 GMFB GON4L GPR85 GRHL1 GRHL2 GSTO2 HACE1 HELB HNRNPA1P54 HOOK3 HTN1 IGHV3-48 IL17RD INO80C INTU
KCNE4 KIAA1328 L3MBTL3 LPP LRIG2 LRP2 MBD5 MCF2L2 MDM4 MED13 MEGF10 METTL2A MGA MIPOL1 MORC4 MPP7 MPV17L MRGPRX1 MTRFR MTRNR2L12 MTRNR2L8 N4BP2L2 NAALADL2 NANOG NDUFV3
NEDD4 NF1 NFAT5 NLRP2 NOL9 NOTCH2NLA NPM1P40 OR10AD1 ORC4 OVOL1 PARD6B PATJ PCDHB1 PDE12 PGBD4 PIAS2 PIK3C2A PIK3C3 PLAG1 PPARA PPP2R3A PROCA1 PRRG3 PTPN14 RAB12
RAD54L2 RASEF RETREG1 RILPL1 RNF152 RP11-10O17.1 RP11-111M22.2 RP11-124L9.2 RP11-154D6.2 RP11-24B13.2 RP11-307A17.2 RP11-462D18.2 RP11-646I6.3 RP11-93O17.2 RPAP2 RPS6KA5 RPS6KA6 SAG SBF2 SCUBE1 SEZ6 SFT2D2 SHISA9 SLC12A3 SLC25A16
SLC35E3 SLITRK4 SMAD2 SMG1 SNX13 SP8 STARD9 SULT1B1 SUZ12P1 SYNE2 SYT15 TACC2 TET1 TFAP2C TFDP2 TJP1 TMEM106B TMEM182 TMEM212 TMEM45A TRIM72 UBN2 USP8 WDFY3 WDPCP
WEE1 WTIP XPNPEP3 YIPF4 ZBTB20 ZBTB25 ZBTB8A ZBTB8B ZFP42 ZMYM2 ZNF121 ZNF26 ZNF264 ZNF280D ZNF333 ZNF347 ZNF397 ZNF442 ZNF445 ZNF688 ZNF70 ZNF750 ZNF793 ZNF891 ZSCAN30
